# phosphopantothenate--cysteine ligase activity

Organism: Aspergillus nidulans FGSC A4
Source: Gene Ontology annotations
Aspect: molecular function
Evidence codes: IBA biological aspect of ancestor; IEA electronic annotation

Catalysis of the reaction: CTP + (R)-4'-phosphopantothenate + L-cysteine = CMP + diphosphate + (R)-4'-phosphopantothenoyl-L-cysteine. Cysteine can be replaced by some of its derivatives.

Genes annotated directly (1):
- ANIA_04830 (phosphopantothenate--cysteine ligase CAB2): enables, IBA; IEA

Identifier: GO:0004632
Synonyms: phosphopantothenate-cysteine ligase activity; phosphopantothenoylcysteine synthetase activity
Parent terms: is a acid-amino acid ligase activity
